Organism: Homo sapiens
Source: miEAA, miRTarBase mature

microRNAs (174):
hsa-miR-1-3p, hsa-miR-106a-3p, hsa-miR-1207-5p, hsa-miR-122-5p, hsa-miR-1228-3p, hsa-miR-1234-3p, hsa-miR-1247-3p, hsa-miR-125a-3p, hsa-miR-1264, hsa-miR-1266-3p, hsa-miR-1273h-5p, hsa-miR-128-3p, hsa-miR-1295b-3p, hsa-miR-130a-3p, hsa-miR-130b-3p, hsa-miR-132-3p, hsa-miR-149-3p, hsa-miR-1909-3p, hsa-miR-1910-5p, hsa-miR-1976, hsa-miR-203a-3p, hsa-miR-212-3p, hsa-miR-214-5p, hsa-miR-216a-3p, hsa-miR-2276-3p,
hsa-miR-23a-5p, hsa-miR-23b-5p, hsa-miR-24-1-5p, hsa-miR-24-2-5p, hsa-miR-24-3p, hsa-miR-25-3p, hsa-miR-301a-3p, hsa-miR-301b-3p, hsa-miR-30b-3p, hsa-miR-3116, hsa-miR-3135b, hsa-miR-3157-5p, hsa-miR-3160-3p, hsa-miR-3176, hsa-miR-3192-5p, hsa-miR-32-5p, hsa-miR-324-5p, hsa-miR-33a-3p, hsa-miR-3612, hsa-miR-363-3p, hsa-miR-3652, hsa-miR-3663-5p, hsa-miR-3666, hsa-miR-367-3p, hsa-miR-3681-3p,
hsa-miR-3686, hsa-miR-3689a-3p, hsa-miR-3689b-3p, hsa-miR-3689c, hsa-miR-371a-5p, hsa-miR-371b-5p, hsa-miR-372-5p, hsa-miR-373-5p, hsa-miR-375-3p, hsa-miR-377-3p, hsa-miR-378a-3p, hsa-miR-378b, hsa-miR-378c, hsa-miR-378d, hsa-miR-378e, hsa-miR-378f, hsa-miR-378h, hsa-miR-378i, hsa-miR-383-3p, hsa-miR-3922-3p, hsa-miR-3934-5p, hsa-miR-3973, hsa-miR-422a, hsa-miR-4258, hsa-miR-4279,
hsa-miR-4284, hsa-miR-4295, hsa-miR-4307, hsa-miR-4430, hsa-miR-4433a-3p, hsa-miR-4438, hsa-miR-4487, hsa-miR-4535, hsa-miR-454-3p, hsa-miR-455-3p, hsa-miR-4635, hsa-miR-4638-3p, hsa-miR-4695-5p, hsa-miR-4713-5p, hsa-miR-4728-5p, hsa-miR-4733-5p, hsa-miR-4743-5p, hsa-miR-4763-3p, hsa-miR-4764-3p, hsa-miR-4768-3p, hsa-miR-490-3p, hsa-miR-492, hsa-miR-495-5p, hsa-miR-498-5p, hsa-miR-504-3p,
hsa-miR-514a-5p, hsa-miR-5186, hsa-miR-518c-5p, hsa-miR-526b-5p, hsa-miR-548a-5p, hsa-miR-548ab, hsa-miR-548ad-5p, hsa-miR-548ae-5p, hsa-miR-548ak, hsa-miR-548am-5p, hsa-miR-548ap-5p, hsa-miR-548aq-5p, hsa-miR-548ar-5p, hsa-miR-548as-5p, hsa-miR-548au-5p, hsa-miR-548av-5p, hsa-miR-548ay-5p, hsa-miR-548b-5p, hsa-miR-548bb-5p, hsa-miR-548c-5p, hsa-miR-548d-5p, hsa-miR-548h-5p, hsa-miR-548i, hsa-miR-548j-5p, hsa-miR-548k,
hsa-miR-548l, hsa-miR-548o-5p, hsa-miR-548w, hsa-miR-548y, hsa-miR-558, hsa-miR-559, hsa-miR-5693, hsa-miR-615-3p, hsa-miR-616-5p, hsa-miR-640, hsa-miR-6499-3p, hsa-miR-650, hsa-miR-6504-3p, hsa-miR-6514-3p, hsa-miR-6516-5p, hsa-miR-659-5p, hsa-miR-661, hsa-miR-6722-3p, hsa-miR-6749-3p, hsa-miR-6750-3p, hsa-miR-6779-5p, hsa-miR-6780a-5p, hsa-miR-6781-5p, hsa-miR-6785-5p, hsa-miR-6796-3p,
hsa-miR-6799-5p, hsa-miR-6807-5p, hsa-miR-6808-5p, hsa-miR-6811-3p, hsa-miR-6843-3p, hsa-miR-6847-3p, hsa-miR-6848-3p, hsa-miR-6861-3p, hsa-miR-6867-3p, hsa-miR-6872-3p, hsa-miR-6883-5p, hsa-miR-6893-5p, hsa-miR-7106-5p, hsa-miR-7107-5p, hsa-miR-7108-3p, hsa-miR-7151-3p, hsa-miR-764, hsa-miR-7851-3p, hsa-miR-7977, hsa-miR-8054, hsa-miR-8057, hsa-miR-92a-3p, hsa-miR-92b-3p, hsa-miR-940

microRNA set: CYP20A1
